Disease: Caffey disease
Species: Homo sapiens
Database: Rat Genome Database disease ontology annotations
Description: A bone inflammation disease that causes bone changes, soft tissue swelling and irritability in infants. The disease has been associated with COL1A1 gene. It has symptom soft-tissue swelling, has symptom bone lesions, and has symptom irritability.
Identifier: DOID:4257
Synonyms: Caffey De Toni Silvermann Syndrome; congenital cortical hyperostoses; cortical congenital hyperostosis; Familial Caffey's Disease; Familial Caffey Disease; Familial Caffeys Disease
Parent terms: is a hyperostosis; is a osteochondrodysplasia; is a bone inflammation disease; is a Infant, Newborn, Diseases
Child terms with annotated genes: Kenny-Caffey syndrome (2)
Evidence codes: EXP inferred from experiment; IAGP association of genotype and phenotype

Genes annotated directly (2):
- A4GALT (alpha 1,4-galactosyltransferase (P1PK blood group)): IAGP from ClinVar PMID:28492532
- COL1A1 (collagen type I alpha 1 chain): EXP from CTD; IAGP from ClinVar; IAGP from OMIM; 23 more

Further genes annotated to more specific terms (2):
TBCE, FAM111A
